Organism: Bos taurus
Source: Gene Ontology annotations
Aspect: cellular component
Evidence codes: IBA biological aspect of ancestor; IDA direct assay; IEA electronic annotation

Genes annotated directly (5):
- COL4A4: part of, IDA PMID:1447198; IEA
- COL4A1: part of, IDA PMID:11970952; IBA
- COL4A2: part of, IDA PMID:11970952; IEA
- COL4A3: part of, IBA; IEA
- COL4A5: part of, IEA

GO term: collagen type IV trimer
A collagen heterotrimer containing type IV alpha chains; [alpha1(IV)]2alpha2(IV) trimers are commonly observed, although more type IV alpha chains exist and may be present in type IV trimers; type IV collagen triple helices associate to form 3 dimensional nets within basement membranes.
Identifier: GO:0005587
Parent terms: is a network-forming collagen trimer; part of chicken-wire-like collagen network
